Organism: Homo sapiens
Source: miEAA, GO Annotations indirect mature

microRNAs (156):
hsa-miR-20a-5p, hsa-miR-1909-3p, hsa-miR-4264, hsa-miR-7851-3p, hsa-miR-223-5p, hsa-miR-5698, hsa-miR-93-5p, hsa-miR-6739-5p, hsa-miR-30d-5p, hsa-miR-6758-5p, hsa-miR-4739, hsa-miR-4694-5p, hsa-miR-940, hsa-miR-5681a, hsa-miR-4716-3p, hsa-miR-4796-5p, hsa-miR-3689c, hsa-miR-6808-5p, hsa-miR-5011-5p, hsa-miR-6756-5p, hsa-miR-6733-5p, hsa-miR-92a-2-5p, hsa-miR-6856-5p, hsa-miR-185-3p, hsa-miR-5696,
hsa-miR-519d-3p, hsa-miR-4729, hsa-miR-3124-3p, hsa-miR-20b-5p, hsa-miR-6129, hsa-miR-516b-3p, hsa-miR-5010-5p, hsa-miR-510-3p, hsa-miR-3202, hsa-miR-3153, hsa-miR-4665-5p, hsa-miR-4728-5p, hsa-miR-490-3p, hsa-miR-511-3p, hsa-miR-488-3p, hsa-miR-1185-2-3p, hsa-miR-34a-5p, hsa-miR-567, hsa-miR-4756-5p, hsa-miR-6780a-5p, hsa-let-7b-3p, hsa-miR-1827, hsa-miR-744-5p, hsa-miR-7111-5p, hsa-miR-6797-5p,
hsa-miR-604, hsa-miR-1207-5p, hsa-miR-138-5p, hsa-miR-7162-5p, hsa-miR-5196-5p, hsa-miR-193b-3p, hsa-miR-590-3p, hsa-miR-5701, hsa-miR-4510, hsa-miR-6133, hsa-miR-1321, hsa-miR-6499-3p, hsa-miR-98-5p, hsa-miR-18a-3p, hsa-miR-190a-3p, hsa-miR-4797-3p, hsa-miR-6829-5p, hsa-miR-1275, hsa-miR-4271, hsa-miR-5579-3p, hsa-miR-6731-5p, hsa-miR-1185-1-3p, hsa-miR-375-3p, hsa-miR-6782-5p, hsa-miR-4789-5p,
hsa-miR-6873-5p, hsa-miR-8085, hsa-miR-30b-3p, hsa-miR-3689b-3p, hsa-miR-6516-5p, hsa-miR-6795-5p, hsa-miR-640, hsa-miR-6887-5p, hsa-miR-6804-5p, hsa-miR-4525, hsa-miR-183-5p, hsa-miR-1284, hsa-miR-650, hsa-miR-4725-3p, hsa-miR-7106-5p, hsa-miR-4768-3p, hsa-miR-4763-3p, hsa-miR-193a-3p, hsa-miR-1249-5p, hsa-miR-6893-5p, hsa-miR-208a-5p, hsa-miR-6825-5p, hsa-miR-455-3p, hsa-miR-6130, hsa-miR-516a-3p,
hsa-miR-5580-3p, hsa-miR-3924, hsa-miR-4734, hsa-miR-208b-5p, hsa-miR-5009-3p, hsa-miR-3154, hsa-miR-4537, hsa-miR-3192-5p, hsa-miR-3612, hsa-miR-3179, hsa-miR-6883-5p, hsa-miR-133a-3p, hsa-miR-1273h-5p, hsa-miR-625-5p, hsa-let-7f-2-3p, hsa-let-7a-3p, hsa-miR-4745-5p, hsa-miR-6780b-5p, hsa-miR-149-3p, hsa-miR-6779-5p, hsa-miR-6785-5p, hsa-miR-4749-5p, hsa-miR-5571-5p, hsa-miR-4516, hsa-miR-6799-5p,
hsa-miR-6885-3p, hsa-miR-4434, hsa-let-7f-1-3p, hsa-miR-16-5p, hsa-miR-421, hsa-miR-98-3p, hsa-miR-4747-5p, hsa-miR-4481, hsa-miR-145-5p, hsa-let-7d-5p, hsa-miR-1264, hsa-miR-17-5p, hsa-miR-6878-5p, hsa-miR-4472, hsa-miR-6127, hsa-miR-106b-5p, hsa-miR-6722-3p, hsa-miR-297, hsa-miR-3175, hsa-miR-5703, hsa-miR-3689a-3p, hsa-miR-6870-5p, hsa-miR-3191-5p, hsa-miR-6770-5p, hsa-miR-6766-5p,
hsa-miR-4447, hsa-miR-6794-5p, hsa-miR-1277-5p, hsa-miR-192-5p, hsa-miR-4706, hsa-miR-4723-5p

microRNA set: SUMO-specific endopeptidase activity (GO:0070139)
